autosomal recessive nonsyndromic deafness 120
Xenopus tropicalis, Alliance of Genome Resources disease annotations

An autosomal recessive nonsyndromic deafness characterized by congenital or prelingual onset of severe to profound sensorineural hearing loss that has material basis in homozygous mutation in the MINAR2 gene on chromosome 5q23.

Identifier: DOID:0070674
Synonyms: autosomal recessive deafness 120; DFNB120; HEARING LOSS, AUTOSOMAL RECESSIVE 120
Parent terms: is a autosomal recessive nonsyndromic deafness
Evidence codes: IEA electronic annotation

Associated genes (1):
- minar2 (membrane integral NOTCH2 associated receptor 2): implicated via orthology, IEA based on MINAR2 (Hsa)
